Organism: Homo sapiens
Source: Probes & Drugs

Targets (4):
- ALOX15 (arachidonate 15-lipoxygenase): biochemical pActivity 4.5
- HSD17B10 (hydroxysteroid 17-beta dehydrogenase 10): biochemical pActivity 4.45
- ALDH1A1 (aldehyde dehydrogenase 1 family member A1): biochemical pActivity 4.4
- FFP: biochemical pActivity 4.35

Compound: WAY-633277
